Relations of Homo sapiens KANK3 in curated interaction databases, through Pathway Commons

KANK3 interacts with DDX39A (BioGRID) [PMID 32393512]; DYNLL1 (BioGRID) [PMID 33961781]; PRKN (BioGRID) [PMID 35256949]; TOP3B (BioGRID) [PMID 35748872].